# GOMF_RRNA_BINDING

Organism: Homo sapiens
Source: MSigDB 2026.2.Hs, GO molecular function

rRNA binding

Members (63):
- ANG (angiogenin)
- BOP1 (BOP1 ribosomal biogenesis factor)
- BRIX1 (biogenesis of ribosomes BRX1)
- CAVIN1 (caveolae associated protein 1)
- CIRBP (cold inducible RNA binding protein)
- DDX21 (DExD-box helicase 21)
- DDX28 (DEAD-box helicase 28)
- DDX55 (DEAD-box helicase 55)
- EEF2 (eukaryotic translation elongation factor 2)
- EMG1 (EMG1 N1-specific pseudouridine methyltransferase)
- ERAL1 (Era like 12S mitochondrial rRNA chaperone 1)
- ERI1 (exoribonuclease 1)
- FASTKD2 (FASTK mitochondrial RNA regulator 2)
- FASTKD5 (FASTK mitochondrial RNA regulator 5)
- GTF3A (general transcription factor IIIA)
- GTPBP10 (GTP binding protein 10)
- IMP3 (IMP U3 small nucleolar ribonucleoprotein 3)
- IMP4 (IMP U3 small nucleolar ribonucleoprotein 4)
- MAP3K20 (mitogen-activated protein kinase kinase kinase 20)
- MDM2 (MDM2 proto-oncogene)
- MRPL11 (mitochondrial ribosomal protein L11)
- MRPL16 (mitochondrial ribosomal protein L16)
- MRPL18 (mitochondrial ribosomal protein L18)
- MRPL20 (mitochondrial ribosomal protein L20)
- MRPS18A (mitochondrial ribosomal protein S18A)
- MRPS18C (mitochondrial ribosomal protein S18C)
- MRPS27 (mitochondrial ribosomal protein S27)
- MRPS6 (mitochondrial ribosomal protein S6)
- MRPS7 (mitochondrial ribosomal protein S7)
- MTERF4 (mitochondrial transcription termination factor 4)
- MTG2 (mitochondrial ribosome associated GTPase 2)
- NGRN (neugrin, neurite outgrowth associated)
- NOL12 (nucleolar protein 12)
- NOP53 (NOP53 ribosome biogenesis factor)
- NPM1 (nucleophosmin 1)
- NSUN4 (NOP2/Sun RNA methyltransferase 4)
- PES1 (pescadillo ribosomal biogenesis factor 1)
- PPAN (peter pan homolog)
- PTCD1 (pentatricopeptide repeat domain 1)
- PTCD3 (pentatricopeptide repeat domain 3)
- RBFA (ribosome binding factor A)
- RCC1L (RCC1 like)
- RNASEL (ribonuclease L)
- RPF1 (ribosome production factor 1 homolog)
- RPF2 (ribosome production factor 2 homolog)
- RPL11 (ribosomal protein L11)
- RPL12 (ribosomal protein L12)
- RPL23 (ribosomal protein L23)
- RPL23A (ribosomal protein L23a)
- RPL5 (ribosomal protein L5)
- RPL9 (ribosomal protein L9)
- RPLP0 (ribosomal protein lateral stalk subunit P0)
- RPLP0P6 (ribosomal protein lateral stalk subunit P0 pseudogene 6)
- RPS3 (ribosomal protein S3)
- RPS5 (ribosomal protein S5)
- RPS9 (ribosomal protein S9)
- RPUSD4 (RNA pseudouridine synthase D4)
- RRS1 (regulator of ribosome synthesis 1)
- SBDS (SBDS ribosome maturation factor)
- TACO1 (translational activator of cytochrome c oxidase I)
- TST (thiosulfate sulfurtransferase)
- UTP23 (UTP23 small subunit processome component)
- UTP25 (UTP25 small subunit processome component)

Exact source: GO:0019843
